RARB (Homo sapiens): relations recorded in MSigDB transcription factor motif sets

RARB has its expression controlled by AR; ATF3; CEBPA; CEBPB; CEBPD; EN1; FOXJ2; FOXM1; FOXO3; FOXO4; GABPA; GABPB2; GATA1; GFI1; HNF1A; HNF4A; LEF1; LHX3; MAF; MAZ; MEIS1; MSX1; NF1; ONECUT1; PAX2.
RARB has its expression controlled by PAX8; PBX1; PITX2; POU2F1; POU3F2; SMAD3; SOX5; SP1; SREBF1; SRF; STAT5A; STAT6; TP53; VDR; VSX1.